# positive regulation of nitric oxide metabolic process (GO:1904407)

Organism: Mus musculus
Source: miEAA, GO Annotations indirect mature

microRNAs (1):
- mmu-miR-542-3p
